Disease: fibrosarcoma
Species: Danio rerio
Database: Alliance of Genome Resources disease annotations
Description: A connective tissue cancer that has material basis in fibrous connective tissue and characterized by the presence of immature proliferating fibroblasts or undifferentiated anaplastic spindle cells in a storiform pattern.
Identifier: DOID:3355
Synonyms: fibrocytic tumor; fibrosarcoma of soft tissue; fibrosarcomas
Parent terms: is a sarcoma; is a connective tissue cancer; is a Fibrous Tissue Neoplasms
Child terms with annotated genes: dermatofibrosarcoma protuberans (4); neurofibrosarcoma (3)
Evidence codes: IEA electronic annotation

Associated genes (2):
- cdc42 (cell division cycle 42): implicated via orthology, IEA based on CDC42 (Hsa)
- tnfrsf1a (tumor necrosis factor receptor superfamily, member 1a): implicated via orthology, IEA based on TNFRSF1A (Hsa)

Further genes annotated to more specific terms (7):
col1a1a, col1a1b, mxi1, pdgfba, pdgfbb, vegfaa, vegfab
